Organism: Homo sapiens
Source: miEAA, miRTarBase mature

microRNAs (23):
hsa-miR-6834-3p hsa-miR-1270 hsa-miR-7161-5p hsa-miR-363-3p hsa-miR-3622a-5p hsa-miR-92b-3p hsa-miR-153-3p hsa-miR-5582-5p hsa-miR-4705 hsa-miR-4434 hsa-miR-4531 hsa-miR-8087 hsa-miR-4449 hsa-miR-548u hsa-miR-4516 hsa-miR-32-5p hsa-miR-620 hsa-miR-4424 hsa-miR-25-3p hsa-miR-367-3p hsa-miR-5703 hsa-miR-92a-3p hsa-miR-4325

microRNA set: GOLGA8J
